Organism: Homo sapiens
Source: CellMarker 2.0
Tissue: Endometrium stroma
Condition: Endometrial Cancer

Marker genes (2):
- ALDH1A1 (aldehyde dehydrogenase 1 family member A1): reported as ALDH1; experiment (PMID 34103667)
- NANOG (Nanog homeobox): experiment (PMID 34103667)

Cell type: Stem cell, Endometrium stroma, Endometrial Cancer
Cell Ontology: CL:0000034
Papers: bone formation marker. Modern pathology : an official journal of the United States and Canadian Academy 2021 (PMID 34103667)
